Organism: Homo sapiens
Source: KEA3, Cheng.PPI library
Content: binding partners compiled by Cheng and colleagues

Interacting proteins (68):
ABI1, ADGRA2, ADGRA3, AGK, AIFM1, CD276, CDC37, CDH2, CDHR1, CELSR1, CELSR2, CELSR3, CNNM2, CNNM3, CTNNA1, CTNNB1, CYFIP1, DCHS1, DSC3, DSG2, DYNC1H1, ELAVL1, EPHA4, EPHB2, EPHB3,
FAT3, FAT4, FREM2, FZD8, GSTP1, ITM2B, ITM2C, KCNQ1, MAPK1, MAPK3, MIB1, NCKAP1, NCR3LG1, NOMO3, NPEPPS, NRP2, NUP93, OSGEP, PARP1, PCDH20, PCDHGA11, PRKDC, PSME1, PTK7, PTPRF,
PTPRS, RHOT2, SRY, ST13, TFRC, TIMM50, TMED10, TMEM59, TP53, TRAP1, VIM, VPS26A, VPS35, WASF1, WASF2, WASF3, WNT1, WNT3A

Kinase: RYK (receptor like tyrosine kinase)
